GOMF_HISTONE_METHYLTRANSFERASE_ACTIVITY
Homo sapiens, MSigDB 2026.2.Hs, GO molecular function

histone methyltransferase activity

Exact source: GO:0042054

Members (59):
ASH1L, CARM1, DOT1L, EHMT1, EHMT2, EZH1, EZH2, FBL, FBLL1, HEMK2, JARID2, KDM6B, KMT2A, KMT2B, KMT2C, KMT2D, KMT5A, KMT5B, KMT5C, MECOM, METTL23, NSD1, NSD2, NSD3, NTMT1,
PRDM13, PRDM16, PRDM2, PRDM6, PRDM7, PRDM8, PRDM9, PRMT1, PRMT2, PRMT3, PRMT5, PRMT6, PRMT7, PRMT8, PRMT9, SETBP1, SETD1A, SETD1B, SETD2, SETD4, SETD5, SETD6, SETD7, SETDB1, SETDB2,
SETMAR, SMYD1, SMYD2, SMYD3, SMYD5, SUV39H1, SUV39H2, TP53BP1, WDR5
